Long philtrum (part 1 of 2)
Homo sapiens, Human Phenotype Ontology gene annotations

Distance between nasal base and midline upper lip vermilion border more than 2 SD above the mean. Alternatively, an apparently increased distance between nasal base and midline upper lip vermilion border.

Identifier: HP:0000343
Synonyms: Elongated philtrum; Increased height of philtrum; Increased length of philtrum; Increased vertical dimension of philtrum; Vertical hyperplasia of philtrum
Parent terms: is a Abnormality of the philtrum

Genes with this phenotype in their diseases (460):
- AARS1: trichothiodystrophy 8, nonphotosensitive (OMIM:619691, 1/2)
- ABCC8: DEND syndrome (ORPHA:79134, occasional)
- ABCC9: Cantú syndrome (ORPHA:1517, very frequent); hypertrichotic osteochondrodysplasia Cantu type (OMIM:239850)
- ACTA1: Intermediate nemaline myopathy (ORPHA:171433, occasional)
- ACTB: Baraitser-Winter syndrome 1 (OMIM:243310); Baraitser-Winter cerebrofrontofacial syndrome (ORPHA:2995, very frequent)
- ACTG1: Baraitser-winter syndrome 2 (OMIM:614583); Baraitser-Winter cerebrofrontofacial syndrome (ORPHA:2995, very frequent)
- ADAMTSL2: geleophysic dysplasia 1 (OMIM:231050, 18/19); Geleophysic dysplasia (ORPHA:2623, frequent)
- ADNP: ADNP-related multiple congenital anomalies - intellectual disability - autism spectrum disorder (OMIM:615873, 22/56)
- ADSL: adenylosuccinate lyase deficiency (OMIM:103050); Adenylosuccinate lyase deficiency (ORPHA:46, very frequent)
- AFF4: cognitive impairment - coarse facies - heart defects - obesity - pulmonary involvement - short stature - skeletal dysplasia syndrome (OMIM:616368, 1/3); Cognitive impairment-coarse facies-heart defects-obesity-pulmonary involvement-short stature-skeletal dysplasia syndrome (ORPHA:444077, occasional)
- AHDC1: AHDC1-related intellectual disability - obstructive sleep apnea - mild dysmorphism syndrome (OMIM:615829, 6/14)
- ALDH6A1: methylmalonate semialdehyde dehydrogenase deficiency (OMIM:614105)
- ALG11: ALG11-CDG (ORPHA:280071, occasional)
- ALG13: ALG13-CDG (ORPHA:324422, frequent)
- ALG8: ALG8-congenital disorder of glycosylation (OMIM:608104, 1/3)
- ALG9 (ALG9 alpha-1,2-mannosyltransferase): ALG9-CDG (ORPHA:79328, occasional)
- ALPK3: cardiomyopathy, familial hypertrophic 27 (OMIM:618052, 1/1)
- ANKRD11: 16q24.3 microdeletion syndrome (ORPHA:261250, frequent); KBG syndrome (OMIM:148050, 7/7); KBG syndrome (ORPHA:2332, frequent)
- ANTXR1 (ANTXR cell adhesion molecule 1): GAPO syndrome (OMIM:230740, 4/4); GAPO syndrome (ORPHA:2067, very frequent)
- AP1G1: Usmani-Riazuddin syndrome, autosomal dominant (OMIM:619467, 1/7)
- AP2M1: Epilepsy with myoclonic-atonic seizures (ORPHA:1942, very rare)
- AP3B1: Hermansky-Pudlak syndrome 2 (OMIM:608233, 1/1)
- APC: 5q22 microdeletion syndrome (ORPHA:261584, frequent)
- ARHGEF2: neurodevelopmental disorder with midbrain and hindbrain malformations (OMIM:617523)
- ARID1A: intellectual disability, autosomal dominant 14 (OMIM:614607, 1/4)
- ARID1B: 6q25.2q25.3 microdeletion syndrome (ORPHA:251056, occasional); Coffin-Siris syndrome 1 (OMIM:135900, 1/9)
- ARID2: Coffin-Siris syndrome 6 (OMIM:617808, 2/2)
- ARL6: Bardet-Biedl syndrome (ORPHA:110, occasional)
- ARSK: mucopolysaccharidosis, type 10 (OMIM:619698, 2/4)
- ARVCF: 22q11.2 deletion syndrome (ORPHA:567, frequent)
- ARX: X-linked lissencephaly with abnormal genitalia (OMIM:300215)
- ATN1 (atrophin 1): congenital hypotonia, epilepsy, developmental delay, and digital anomalies (OMIM:618494)
- ATP6V0A2: Wrinkly skin syndrome (ORPHA:2834, very frequent); wrinkly skin syndrome (OMIM:278250, 1/1); autosomal recessive cutis laxa type 2A (OMIM:219200); 1 more
- ATP6V1A: Autosomal recessive cutis laxa type 2, classic type (ORPHA:357074, very frequent)
- ATP6V1B2 (ATPase H+ transporting V1 subunit B2): DOORS syndrome (ORPHA:79500, very frequent)
- ATP6V1E1: Autosomal recessive cutis laxa type 2, classic type (ORPHA:357074, very frequent); autosomal recessive cutis laxa type 2C (OMIM:617402, 2/2)
- ATP7A: occipital horn syndrome (OMIM:304150); Occipital horn syndrome (ORPHA:198, frequent)
- ATXN7L3: Harel-Tora neurodevelopmental syndrome (OMIM:621377, 2/9)
- AVP: neurohypophyseal diabetes insipidus (OMIM:125700)
- B3GALT6: spondyloepimetaphyseal dysplasia with joint laxity, type 1, with or without fractures (OMIM:271640); B3GALT6-related spondylodysplastic Ehlers-Danlos syndrome (ORPHA:536467, frequent)
- B3GAT3: Larsen-like syndrome, B3GAT3 type (OMIM:245600, 4/4)
- B3GLCT: Peters plus syndrome (OMIM:261540, 45/49); Peters plus syndrome (ORPHA:709, very frequent)
- B4GALT1: B4GALT1-CDG (ORPHA:79332, occasional)
- BAP1: Kury-Isidor syndrome (OMIM:619762, 4/11)
- BAZ1B: Williams syndrome (ORPHA:904, very frequent)
- BBIP1: Bardet-Biedl syndrome (ORPHA:110, occasional)
- BBS1 (Bardet-Biedl syndrome 1): Bardet-Biedl syndrome (ORPHA:110, occasional)
- BBS10: Bardet-Biedl syndrome (ORPHA:110, occasional)
- BBS12: Bardet-Biedl syndrome (ORPHA:110, occasional)
- BBS2: Bardet-Biedl syndrome (ORPHA:110, occasional)
- BBS4: Bardet-Biedl syndrome (ORPHA:110, occasional)
- BBS5 (Bardet-Biedl syndrome 5): Bardet-Biedl syndrome (ORPHA:110, occasional)
- BBS7: Bardet-Biedl syndrome (ORPHA:110, occasional)
- BBS9: Bardet-Biedl syndrome (ORPHA:110, occasional)
- BCL11A: 2p15p16.1 microdeletion syndrome (ORPHA:261349, very frequent)
- BCL11B: intellectual developmental disorder with speech delay, dysmorphic facies, and t-cell abnormalities (OMIM:618092, 9/12)
- BCOR: Oculofaciocardiodental syndrome (ORPHA:2712, frequent); microphthalmia, syndromic 2 (OMIM:300166, 3/3)
- BMP1: osteogenesis imperfecta type 13 (OMIM:614856, 1/2)
- BMP2: 20p12.3 microdeletion syndrome (ORPHA:261295, occasional); short stature, facial dysmorphism, and skeletal anomalies with or without cardiac anomalies 1 (OMIM:617877, 12/12)
- BRAF: cardiofaciocutaneous syndrome 1 (OMIM:115150, 1/1); Cardiofaciocutaneous syndrome (ORPHA:1340, frequent)
- BRAT1: neurodevelopmental disorder with cerebellar atrophy and with or without seizures (OMIM:618056)
- BRCC3: Moyamoya angiopathy-short stature-facial dysmorphism-hypergonadotropic hypogonadism syndrome (ORPHA:280679, frequent)
- BRD4: Cornelia de Lange syndrome 6 (OMIM:620568, 3/7); Cornelia de Lange syndrome (ORPHA:199, very frequent)
- BRF1: Cerebellar-facial-dental syndrome (ORPHA:444072, occasional)
- BRPF1: Distal deletion 3p syndrome (ORPHA:1620, very frequent)
- BUB1B (BUB1 mitotic checkpoint serine/threonine kinase B): mosaic variegated aneuploidy syndrome 1 (OMIM:257300)
- BUD23: Williams syndrome (ORPHA:904, very frequent)
- C12orf57: temtamy syndrome (OMIM:218340)
- CAMK2G: intellectual developmental disorder 59 (OMIM:618522)
- CAMTA1: Non-progressive cerebellar ataxia with intellectual disability (ORPHA:314647, frequent); cerebellar dysfunction with variable cognitive and behavioral abnormalities (OMIM:614756)
- CANT1: Desbuquois dysplasia 1 (OMIM:251450, 4/7)
- CASK: syndromic X-linked intellectual disability Najm type (OMIM:300749); X-linked intellectual disability, Najm type (ORPHA:163937, frequent)
- CASZ1: 1p36 deletion syndrome (ORPHA:1606, very frequent)
- CBL: CBL-related disorder (OMIM:613563)
- CCDC8: 3M syndrome (ORPHA:2616, frequent); 3M syndrome 3 (OMIM:614205, 1/6)
- CCNK: intellectual developmental disorder with hypertelorism and distinctive facies (OMIM:618147, 3/4)
- CD96: C syndrome (ORPHA:1308, very frequent)
- CDC42: Takenouchi-Kosaki syndrome (OMIM:616737); Takenouchi-Kosaki syndrome (ORPHA:487796, occasional)
- CDC6: Meier-Gorlin syndrome 5 (OMIM:613805, 1/1)
- CDH11: Elsahy-Waters syndrome (OMIM:211380)
- CDH2: agenesis of corpus callosum, cardiac, ocular, and genital syndrome (OMIM:618929, 1/9)
- CDK10: Al Kaissi syndrome (OMIM:617694, 9/9)
- CEP19: Bardet-Biedl syndrome (ORPHA:110, occasional)
- CEP290: Bardet-Biedl syndrome (ORPHA:110, occasional)
- CEP295: Seckel syndrome 11 (OMIM:620767, 4/4)
- CFAP418: Bardet-Biedl syndrome (ORPHA:110, occasional)
- CHASERR: neurodevelopmental disorder with dysmorphic facies, absent speech and ambulation, and brain abnormalities (OMIM:621012, 2/2)
- CHD2: Epilepsy with myoclonic-atonic seizures (ORPHA:1942, very rare)
- CHD8: intellectual developmental disorder with autism and macrocephaly (OMIM:615032, 1/1)
- CHRNG: autosomal recessive multiple pterygium syndrome (OMIM:265000); Autosomal recessive multiple pterygium syndrome (ORPHA:2990, occasional)
- CHST14: Musculocontractural Ehlers-Danlos syndrome (ORPHA:2953, very frequent); Ehlers-Danlos syndrome, musculocontractural type 1 (OMIM:601776, 5/5)
- CHST3: spondyloepiphyseal dysplasia with congenital joint dislocations (OMIM:143095, frequent); CHST3-related skeletal dysplasia (ORPHA:263463, frequent); Larsen-like syndrome, B3GAT3 type (OMIM:245600, 4/4)
- CLCF1: Crisponi syndrome (ORPHA:1545, very frequent)
- CLCN3: neurodevelopmental disorder with hypotonia and brain abnormalities (OMIM:619512, 1/9)
- CLCN6: neuronal ceroid lipofuscinosis 15 (OMIM:619173, 1/3)
- CLIP2: Williams syndrome (ORPHA:904, very frequent)
- CLTC: intellectual developmental disorder, autosomal dominant 56 (OMIM:617854)
- COG1: COG1-congenital disorder of glycosylation (OMIM:611209, 1/2); COG1-CDG (ORPHA:263508, occasional)
- COG3: congenital disorder of glycosylation, type IIbb (OMIM:620546, 1/4)
- COL11A1: fibrochondrogenesis 1 (OMIM:228520); Marshall syndrome (ORPHA:560, very frequent); Marshall syndrome (OMIM:154780)
- COL11A2: Autosomal dominant otospondylomegaepiphyseal dysplasia (ORPHA:166100, very frequent)
- COL2A1: Stickler syndrome type 1 (ORPHA:90653, very frequent); Autosomal dominant otospondylomegaepiphyseal dysplasia (ORPHA:166100, very frequent); achondrogenesis type II (OMIM:200610, 1/1)
- COMT: 22q11.2 deletion syndrome (ORPHA:567, frequent)
- COX7B (cytochrome c oxidase subunit 7B): linear skin defects with multiple congenital anomalies 2 (OMIM:300887, occasional)
- CPLX1: developmental and epileptic encephalopathy, 63 (OMIM:617976, 2/3)
- CREBBP (CREB binding lysine acetyltransferase): Menke-Hennekam syndrome 1 (OMIM:618332, 12/24)
- CRLF1: Cold-induced sweating syndrome 1 (OMIM:272430); Crisponi syndrome (ORPHA:1545, very frequent)
- CRTAP: osteogenesis imperfecta type 7 (OMIM:610682)
- CSGALNACT1: skeletal dysplasia, mild, with joint laxity and advanced bone age (OMIM:618870, 1/1)
- CTCF: CTCF-related neurodevelopmental disorder (OMIM:615502, 7/50); CTCF-related neurodevelopmental disorder (ORPHA:363611, occasional)
- CTNNB1: Intellectual disability-eye abnormalities-microcephaly-peripheral spasticity syndrome (ORPHA:404473, occasional); severe intellectual disability-progressive spastic diplegia syndrome (OMIM:615075)
- CUL7 (cullin 7): 3M syndrome (ORPHA:2616, frequent); 3M syndrome 1 (OMIM:273750, 3/5)
- DBR1: xerosis and growth failure with immune and pulmonary dysfunction syndrome (OMIM:620510, 2/4)
- DDR2: spondyloepimetaphyseal dysplasia-short limb-abnormal calcification syndrome (OMIM:271665, 16/22)
- DHCR7: Smith-Lemli-Opitz syndrome (ORPHA:818, frequent); Smith-Lemli-Opitz syndrome (OMIM:270400)
- DLK1: Kagami-Ogata syndrome due to paternal uniparental disomy of chromosome 14 (ORPHA:96334, occasional)
- DLL3: Autosomal recessive spondylocostal dysostosis (ORPHA:2311, occasional)
- DNAJC30: Williams syndrome (ORPHA:904, very frequent)
- DSE (dermatan sulfate epimerase): Musculocontractural Ehlers-Danlos syndrome (ORPHA:2953, very frequent); Ehlers-Danlos syndrome, musculocontractural type 2 (OMIM:615539)
- DVL1: autosomal dominant Robinow syndrome 2 (OMIM:616331, 17/21); autosomal dominant Robinow syndrome 1 (OMIM:180700, 3/6); Autosomal dominant Robinow syndrome (ORPHA:3107, frequent)
- DVL3: Autosomal dominant Robinow syndrome (ORPHA:3107, frequent); autosomal dominant Robinow syndrome 3 (OMIM:616894, 3/4)
- DYNC2H1: Short rib-polydactyly syndrome, Verma-Naumoff type (ORPHA:93271, frequent)
- DYNC2I1: Short rib-polydactyly syndrome, Verma-Naumoff type (ORPHA:93271, frequent)
- DYNC2I2: Short rib-polydactyly syndrome, Verma-Naumoff type (ORPHA:93271, frequent)
- EFEMP1: cutis laxa, autosomal recessive, type 1d (OMIM:620780, 1/1)
- EIF2S3: MEHMO syndrome (OMIM:300148)
- EIF4H: Williams syndrome (ORPHA:904, very frequent)
- ELFN1: Dursun-Ozgul neurodevelopmental syndrome (OMIM:621344, 5/5)
- ELN: cutis laxa, autosomal dominant 1 (OMIM:123700, 1/4); Williams syndrome (ORPHA:904, very frequent); Williams-Beuren syndrome (OMIM:194050, 10/20)
- EMILIN1: arterial tortuosity-bone fragility syndrome (OMIM:620908, 2/6)
- EPG5: Vici syndrome (OMIM:242840, 1/27)
- ERCC6: cerebrooculofacioskeletal syndrome 1 (OMIM:214150)
- ERF: Chitayat syndrome (OMIM:617180, 1/6)
- EXOC2: neurodevelopmental disorder with dysmorphic facies and cerebellar hypoplasia (OMIM:619306, 1/3)
- EXOC7: neurodevelopmental disorder with seizures and brain atrophy (OMIM:619072, 1/8)
- EXOSC1: pontocerebellar hypoplasia, type 1F (OMIM:619304, 1/1)
- EXOSC2 (exosome component 2): retinitis pigmentosa-hearing loss-premature aging-short stature-facial dysmorphism syndrome (OMIM:617763, 3/3)
- EXT1: Trichorhinophalangeal syndrome type 2 (ORPHA:502, very frequent)
- EXT2: Seizures-scoliosis-macrocephaly syndrome (ORPHA:466926, frequent)
- EXTL3: Skeletal dysplasia-T-cell immunodeficiency-developmental delay syndrome (ORPHA:508533, occasional)
- EZH2: Weaver syndrome (OMIM:277590, 3/3); Weaver syndrome (ORPHA:3447, very frequent)
- FAR1: fatty acyl-CoA reductase 1 deficiency (OMIM:616154, 2/3); Fatty acyl-CoA reductase 1 deficiency (ORPHA:438178, occasional)
- FBN1 (fibrillin 1): geleophysic dysplasia 2 (OMIM:614185); Acromicric dysplasia (ORPHA:969, very frequent); Geleophysic dysplasia (ORPHA:2623, frequent); 1 more
- FBXL4: mitochondrial DNA depletion syndrome 13 (OMIM:615471, 12/68)
- FBXO11: intellectual developmental disorder with dysmorphic facies and behavioral abnormalities (OMIM:618089, 2/20)
- FEM1B: neurodevelopmental disorder with behavioral, ear, and skeletal abnormalities (OMIM:621263, 1/5)
- FGD1: Aarskog-Scott syndrome (ORPHA:915, frequent); Aarskog-Scott syndrome, X-linked (OMIM:305400, 9/11)
- FGF3: Otodental syndrome (ORPHA:2791, frequent)
- FGFR1 (fibroblast growth factor receptor 1): osteoglophonic dysplasia (OMIM:166250); Trigonocephaly 1 (OMIM:190440, 1/1)
- FGFR2: Antley-Bixler syndrome without genital anomalies or disordered steroidogenesis (OMIM:207410)
- FILIP1: neuromuscular disorder, congenital, with dysmorphic facies (OMIM:620775, 1/5)
- FKBP6: Williams syndrome (ORPHA:904, very frequent)
- FLI1: Jacobsen syndrome (ORPHA:2308, frequent)
- FLNA: FLNA-related X-linked myxomatous valvular dysplasia (ORPHA:555877, very rare)
- FOXP2: 7q31 microdeletion syndrome (ORPHA:251061, occasional)
- FRYL: Pan-Chung-Bellen syndrome (OMIM:621049, 1/14)
- FZD2: Autosomal dominant Robinow syndrome (ORPHA:3107, frequent); autosomal dominant omodysplasia (OMIM:164745, 1/2); Autosomal dominant omodysplasia (ORPHA:93328, frequent)
- GABBR1: neurodevelopmental disorder with language delay and variable cognitive abnormalities (OMIM:620502, 1/4)
- GABRD: 1p36 deletion syndrome (ORPHA:1606, very frequent)
- GAD1 (glutamate decarboxylase 1): developmental and epileptic encephalopathy 89 (OMIM:619124, 1/11)
- GGCX: body skin hyperlaxity due to vitamin K-dependent coagulation factor deficiency (OMIM:610842, 1/1)
- GJA1: oculodentodigital dysplasia, autosomal recessive (OMIM:257850)
- GJA5: chromosome 1q21.1 deletion syndrome (OMIM:612474, 1/21)
- GJA8: chromosome 1q21.1 deletion syndrome (OMIM:612474, 1/21)
- GLB1: GM1 gangliosidosis type 1 (ORPHA:79255, occasional)
- GLIS3: neonatal diabetes mellitus with congenital hypothyroidism (OMIM:610199)
- GNE (glucosamine (UDP-N-acetyl)-2-epimerase/N-acetylmannosamine kinase): sialuria (OMIM:269921)
- GNPTAB: mucolipidosis type II (OMIM:252500)
- GON4L: Li-Takada-Miyake syndrome (OMIM:621212, 1/3)
- GP1BB: 22q11.2 deletion syndrome (ORPHA:567, frequent)
- GPC6: autosomal recessive omodysplasia (OMIM:258315); Autosomal recessive omodysplasia (ORPHA:93329, very frequent)
- GTF2I (general transcription factor IIi): Williams syndrome (ORPHA:904, very frequent)
- GTF2IRD1 (GTF2I repeat domain containing 1): Williams syndrome (ORPHA:904, very frequent)
- GTF2IRD2: Williams syndrome (ORPHA:904, very frequent)
- GTF3C3: neurodevelopmental disorder with dysmorphic facies, brain anomalies, and seizures (OMIM:621201, 1/12)
- H3-3A: Bryant-Li-Bhoj neurodevelopmental syndrome 1 (OMIM:619720, 1/33)
- H3-3B: Bryant-Li-Bhoj neurodevelopmental syndrome 2 (OMIM:619721, 1/13)
- HDAC8: Cornelia de Lange syndrome 5 (OMIM:300882, 4/5); Cornelia de Lange syndrome (ORPHA:199, very frequent)
- HECTD4: neurodevelopmental disorder with seizures, spasticity, and complete or partial agenesis of the corpus callosum (OMIM:620250, 2/7)
- HES7: Autosomal recessive spondylocostal dysostosis (ORPHA:2311, occasional)
- HIRA: 22q11.2 deletion syndrome (ORPHA:567, frequent)
- HMBS: ENCEPHALOPATHY, PORPHYRIA-RELATED (OMIM:620704, 1/3)
- HPDL: neurodevelopmental disorder with progressive spasticity and brain white matter abnormalities (OMIM:619026, 1/12)
- HRAS: large congenital melanocytic nevus (OMIM:137550)
- HSD17B4: d-bifunctional protein deficiency (OMIM:261515, 52/77)
- HSPG2: 1p36 deletion syndrome (ORPHA:1606, very frequent); Schwartz-Jampel syndrome (ORPHA:800, occasional)
- HUWE1: intellectual developmental disorder, X-linked, syndromic, Turner type (OMIM:309590)
- IARS2: cataract-growth hormone deficiency-sensory neuropathy-sensorineural hearing loss-skeletal dysplasia syndrome (OMIM:616007)
- IDH1 (isocitrate dehydrogenase (NADP(+)) 1): Metaphyseal chondromatosis with D-2-hydroxyglutaric aciduria (ORPHA:99646, occasional)
- IFT140 (intraflagellar transport 140): Cranioectodermal dysplasia 5 (OMIM:621180, 2/2)
- IFT172: Bardet-Biedl syndrome (ORPHA:110, occasional)
- IFT27 (intraflagellar transport 27): Bardet-Biedl syndrome (ORPHA:110, occasional)
- IFT74: Bardet-Biedl syndrome (ORPHA:110, occasional)
- IFT80: Short rib-polydactyly syndrome, Verma-Naumoff type (ORPHA:93271, frequent)
- IFT81: short-rib thoracic dysplasia 19 with or without polydactyly (OMIM:617895, 1/2)
- IGF1R: growth delay due to insulin-like growth factor I resistance (OMIM:270450)
- INPPL1: opsismodysplasia (OMIM:258480)
- INTS1: neurodevelopmental disorder with cataracts, poor growth, and dysmorphic facies (OMIM:618571, 2/5)
- IRX5 (iroquois homeobox 5): craniofacial dysplasia - osteopenia syndrome (OMIM:611174, 5/5)
- JKAMP (JNK1/MAPK8 associated membrane protein): neurodevelopmental disorder with seizures and impaired intellectual and language development (OMIM:621533, 4/4)
- JMJD1C: 22q11.2 deletion syndrome (ORPHA:567, frequent)
- KARS1: leukoencephalopathy, progressive, infantile-onset, with or without deafness (OMIM:619147, 1/1)
- KAT6B: Genitopatellar syndrome (ORPHA:85201, frequent)
- KCNAB2: 1p36 deletion syndrome (ORPHA:1606, very frequent)
- KCNH1 (potassium voltage-gated channel subfamily H member 1): Temple-Baraitser syndrome (OMIM:611816, 6/6); Zimmermann-Laband syndrome 1 (OMIM:135500, 2/6); Temple-Baraitser syndrome (ORPHA:420561, frequent)
- KCNJ11: DEND syndrome (ORPHA:79134, occasional)
- KCNJ8: Cantú syndrome (ORPHA:1517, very frequent)
- KDM4B: intellectual developmental disorder, autosomal dominant 65 (OMIM:619320, 1/9)
- KDM6B: neurodevelopmental disorder with coarse facies and mild distal skeletal abnormalities (OMIM:618505, 1/1)
- KIAA0753: short-rib thoracic dysplasia 21 without polydactyly (OMIM:619479, 1/4)
- KIF11: Microcephaly-chorioretinopathy-lymphedema syndrome (ORPHA:2526, occasional); microcephaly with or without chorioretinopathy, lymphedema, or impaired intellectual development (OMIM:152950)
- KIF26A: cortical dysplasia, complex, with other brain malformations 11 (OMIM:620156, 1/4)
- KIF7: acrocallosal syndrome (OMIM:200990, 5/59)
- KIT: Piebaldism (ORPHA:2884, occasional)
- KLHL41: Intermediate nemaline myopathy (ORPHA:171433, occasional)
- KMT2A: Wiedemann-Steiner syndrome (ORPHA:319182, frequent); Wiedemann-Steiner syndrome (OMIM:605130)
- KRAS: cardiofaciocutaneous syndrome 1 (OMIM:115150, 1/1); Cardiofaciocutaneous syndrome (ORPHA:1340, frequent)
- LFNG: Autosomal recessive spondylocostal dysostosis (ORPHA:2311, occasional)
- LIMK1: Williams syndrome (ORPHA:904, very frequent)
- LMNB1: microcephaly 26, primary, autosomal dominant (OMIM:619179, 1/7)
- LTBP1: cutis laxa, autosomal recessive, type 2E (OMIM:619451, 7/8)
- LTBP3: Acromicric dysplasia (ORPHA:969, very frequent); geleophysic dysplasia 3 (OMIM:617809, very rare); Geleophysic dysplasia (ORPHA:2623, frequent)
- LTBP4: cutis laxa with severe pulmonary, gastrointestinal and urinary anomalies (OMIM:613177, 3/3)
- LUZP1: 1p36 deletion syndrome (ORPHA:1606, very frequent)
- LZTFL1: Bardet-Biedl syndrome (ORPHA:110, occasional)
- LZTR1: Noonan syndrome 2 (OMIM:605275, 4/20)
- MAB21L1: cerebellar, ocular, craniofacial, and genital syndrome (OMIM:618479, 1/1); Cerebello-oculo-facio-genital syndrome (ORPHA:495875, frequent)
- MAB21L2 (mab-21 like 2): colobomatous microphthalmia-rhizomelic dysplasia syndrome (OMIM:615877, 1/6)
- MADD: deeah syndrome (OMIM:619004, 1/12)
- MAF: Aymé-Gripp syndrome (ORPHA:1272, frequent); Ayme-Gripp syndrome (OMIM:601088, 11/15)
- MAP2K1: cardiofaciocutaneous syndrome 1 (OMIM:115150, 1/1); Cardiofaciocutaneous syndrome (ORPHA:1340, frequent)
- MAP2K2 (mitogen-activated protein kinase kinase 2): cardiofaciocutaneous syndrome 1 (OMIM:115150, 1/1); Cardiofaciocutaneous syndrome (ORPHA:1340, frequent)
- MAP3K7: cardiospondylocarpofacial syndrome (OMIM:157800, 6/7)
- MAPK1: Noonan syndrome 13 (OMIM:619087, 1/7)
- MAPRE2: Multiple benign circumferential skin creases on limbs (ORPHA:2505, occasional)
- MARK2: autosomal dominant intellectual developmental disorder 76 (OMIM:621285, 1/10)
- MARS2: combined oxidative phosphorylation defect type 25 (OMIM:616430, 2/2)
- MAU2: Cornelia de Lange syndrome 7 (OMIM:621570, 11/19); Cornelia de Lange syndrome (ORPHA:199, very frequent)
